reporter
Homo sapiens, Harmonizome dataset GeneRIF Biological Term Annotations

Set type: biological term
Association: gene-biological term associations from literature-supported statements describing functions of genes
Measurement: association by literature curation

Genes (318):
ABCA1, ACO1, ACVR1, ADAM15, ADAMTS1, ADAMTS5, ADM, AGO1, AGO2, AHR, AICDA, AIRE, AKAP8, ANG, APAF1, APOBEC3G, APP, AR, ARNT, ATF1, ATF5, B3GALT5, B3GALT5-AS1, BACE2, BACH2,
BAD, BCL2, BCL2L1, BCL6, BID, BIRC5, BRCA1, BRF1, C2CD2, CBR3, CCN1, CCNA1, CCNB1, CCND3, CD44, CDKN1B, CEBPB, CES1, CES2, CFTR, CHRNA3, CIITA, CLDN14, CLEC2D, CLN3,
COIL, COL18A1-AS1, COL9A1, CPEB1, CREB1, CTLA4, CTNNB1, CXCL8, CYFIP2, CYP1A1, CYP2B6, CYP3A4, DAXX, DCX, DDIT3, DDX39A, DDX39B, DDX3X, DDX4, DHX58, DICER1, DLX3, DNMT1, DRD4, DROSHA,
DVL2, E2F1, EDNRA, EEF1A1, EGF, EGFR, ELAVL1, ELF5, ENDOG, EPAS1, EPCIP, ESR1, ESR2, ESRRG, F2, F3, F7, FABP7, FASLG, FBXW7, FEZF2, FGF10, FKBP4, FMR1, FOXO1,
FTCD, GDF9, GHSR, GIPR, GJD2, GLI1, GRIK1, GSTP1, H2BC12L, HAND2, HBG1, HDAC1, HDAC5, HGS, HIC1, HIF1A, HNF1A, HPRT1, HRAS, HSD11B1, HSD17B6, HTR3B, HTT, IDE, IFIT3,
IFNB1, IFNG, IFNL3, IKZF1, IKZF3, ITCH, JMJD6, JUN, KAT2B, KCNE1, KCNJ6, KIR2DL4, KL, KLF4, KLF9, KLRB1, KMT2D, KRTAP11-1, KRTAP13-2, KRTAP13-4, KRTAP19-5, LCK, LDLR, LEF1, LINC00315,
LINC00319, LINC00479, LRRC3, MAFF, MAGEA3, MAGEC2, MAPK1, MAPK7, MBD2, MCL1, MIP, MIR130B, MIR142, MIR143, MIR146A, MIR146B, MIR181A2, MIR18A, MIR18B, MIR193B, MIR206, MIR20B, MIR210, MIR221, MIR223,
MIR302C, MIR34A, MIR34C, MIR451A, MIR485, MIR616, MMP14, MRAP, MRTFA, MUC2, MX1, MX2, MYD88, MYOD1, NELFE, NES, NFKB1, NLRC3, NLRX1, NMUR2, NOS2, NOTCH1, NQO2, NR0B1, NR1H2,
NR1H3, NR1I2, NR2F2, NR3C1, NR5A1, OPN1LW, OTUB1, PAH, PALD1, PARP1, PATL1, PAXBP1, PCAT4, PCK1, PCP4, PDCD5, PDLIM2, PER1, PGLYRP1, PHLDA2, PIM1, PKD1, PNRC2, PPARA, PRDM1,
PRKCD, PROP1, PRPH, PSEN1, PTGS2, PTPRE, PUM2, RANBP9, RARA, RARB, RARG, RASL11A, RB1, REST, ROCK1, RRM2B, RWDD2B, SAFB, SHH, SIRT1, SLC13A4, SLC19A1, SLC1A2, SLC1A6, SLC5A5,
SLC6A2, SLC6A3, SLC6A6, SMAD2, SMAD3, SMAD7, SMN2, SNAI1, SNCA, SOCS1, SOD2, SP1, SP3, SPN, SPP1, SRY, STAT1, TAC3, TADA3, TAL1, TCF3, TCF7, TENT2, TERF2, TERT,
TFAP2A, TFF1, TGFB1, TGFB2, TGFBR3, THRA, THRB, TICAM1, TK2, TLE1, TLE4, TLE5, TLR9, TNF, TNNC1, TNRC6A, TOR1A, TP53, TP63, TPH2, TRB, TRIM28, TRPV1, TSPEAR, TSPY1,
TWIST1, TXN2, TXNL4A, TXNRD1, UBASH3A, UGT1A1, USF1, USF2, VCAN, VHL, VSX1, XIAP, YBX1, YWHAB, YWHAQ, YY1, ZFP36, ZNF382
